Organism: Homo sapiens
Source: Enrichr library ProteomicsDB 2020
Set type: proteins with high abundance in a cell line or tissue by mass spectrometry
Resource: https://www.proteomicsdb.org/

Genes (379):
ABLIM1, ACBD7, ACOT2, ADAT1, AGO3, AHNAK2, AKT3, ALCAM, ALG8, ALKBH8, AP5B1, APBB1, APMAP, APOBEC3B, APOBEC3F, ARB2A, ARHGAP39, ARHGEF17, ARHGEF40, ARID5B, ARL6, ARMCX2, ARVCF, ASB6, ATOX1,
AXL, BAIAP2, BANF1, BAP1, BARD1, BCCIP, BLTP3B, BRAF, C15orf40, C5orf15, CABP7, CADM4, CALB2, CAPN2, CASZ1, CAV2, CBFA2T2, CCDC102A, CCT6A, CCT8, CDC42EP1, CDC45, CDK1, CDKN1A, CENPX,
CEP76, CHML, CINP, CIRSR, CKS2, CNN1, COL1A1, COX16, COX20, CPA4, CRKL, CRYAB, CSE1L, CSNK1G1, CSNK2A2, CSPP1, CTNNAL1, CTPS1, CUL7, CYTH3, DAGLB, DDX1, DHRS2, DHX35, DNAAF10,
DNAJB5, DNAJC9, DNM1, DPY19L1, DPYSL4, DTNB, DUSP11, DUSP12, DVL3, DYNC2I2, E2F3, EDIL3, EEF1B2, EEPD1, EIF1B, EIF2B2, ELOC, EMB, EMC3, EPB41L3, EPC1, EPG5, EPHA2, ERC1, ERLIN1,
ERP29, EXOC6B, FAAP100, FADS2, FADS3, FANCA, FAU, FBXO22, FBXO28, FBXO3, FBXO30, FBXO44, FCER1G, FITM2, FLCN, FLNC, FMNL3, FOXRED2, FRMD6, FZD6, GDAP2, GGCX, GINS4, GLIPR1, GNA12,
GNG12, GNPDA2, GOT1, GPAM, GRB10, GSTM4, GSTT1, GTF2IRD1, H1-1, H2AC21, HDAC8, HIGD2A, HJURP, HNRNPR, HSD17B11, HSP90AB2P, IFRD2, IL18, INTS15, IQGAP3, IRS1, JMJD7, KARS1, KBTBD2, KCNN4,
KCTD15, KCTD9, KHDRBS3, KIAA1586, KIFAP3, KPNA3, KRT75, KRT80, LIN9, LMCD1, LMTK2, LPIN2, LRRC20, LSM5, LTN1, LYST, MAGEA1, MAGEA4, MAGEB2, MAGEC1, MAGOHB, MANSC1, MANSC4, MAOA, MAPK1,
MAPK8, MAPRE1, MCM8, MED16, MED18, MELK, MRPL51, MYC, MYG1, NAP1L1, NBEAL1, NCAM1, NCKAP1, NDEL1, NECAP1, NF1, NF2, NFIB, NFIC, NGDN, NGRN, NISCH, NME2P1, NME7, NOC4L,
NRBP1, NSMAF, NTAQ1, NUDT1, OCIAD2, OGDHL, OGFOD1, OIP5, OSBP2, OSBPL10, OSBPL5, OSBPL6, PAM, PANX1, PBK, PDLIM4, PEA15, PEAK1, PEX13, PGM5, PHF12, PHF21A, PHLDB1, PIAS1, PITPNB,
PLEC, PLEKHG3, PLXNA2, PMM1, PMS1, POLE2, POLI, POLR1C, POMK, PRAME, PRKAB2, PRKD1, PSENEN, PSMC3, PSMC6, PSMD11, PSMD12, PSPH, PTPN14, PTS, PYROXD1, R3HCC1, R3HCC1L, RAI14, RANBP6,
RASAL2, RBFOX2, RBM8A, RBMS2, RBP1, RCN1, RCN3, REEP4, REXO2, RFK, RING1, RMDN2, RP9, RPA3, RPAP2, RPL10A, RPL23A, RPL26, RPL27A, RPL35A, RPL9P8, RPS2, RPS27, RPS27L, RPS28,
RPS3, RPS8, RPS9, RSPRY1, RTCB, RXRB, SACK1G, SACS, SAMD4A, SAV1, SDC2, SEC61G, SELENOM, SENP2, SENP6, SFN, SFR1, SGPL1, SGTB, SHPRH, SHROOM3, SIK3, SKP2, SLC12A4, SLC35F2,
SLC39A6, SLC5A3, SLC5A6, SLC9A6, SMG5, SMYD2, SNAPC1, SNX14, SNX33, SNX7, SPC25, SPECC1L, SREBF2, SSR4, ST7, STARD13, STARD3, STEAP3, STRAP, STX2, SUFU, TAB2, TADA1, TAF2, TAGLN,
TANC2, TARS1, TBCB, TBP, TBX3, TCP11L1, TGFB2, THADA, TMCC1, TMEM123, TMEM168, TMEM65, TMUB2, TNRC18, TNRC6C, TNS1, TOM1, TOMM6, TP53I11, TP53I3, TPST2, TRAF7, TRAM2, TRERF1, TRIO,
TRMU, TTL, TUBB4B, TUFT1, TWF1, TXLNA, TXNDC9, TYMS, TYW5, UBE2L3, UBL7, UFM1, UQCR10, USP22, USP40, USP6NL, VPS13B, VTA1, WDR45B, WDR89, WIPI2, WWC2, XYLB, YIF1B, ZBTB2,
ZHX1, ZMIZ1, ZNF516, ZW10

Set: Bone U2-OS BTO:0001938 U2OS R3
